Organism: Xenopus tropicalis
Source: Alliance of Genome Resources disease annotations
Evidence codes: IEA electronic annotation

Associated genes (2):
- tonsl (tonsoku like, DNA repair protein): implicated via orthology, IEA based on TONSL (Hsa)
- tonsl.2 (tonsoku-like, DNA repair protein gene 2): implicated via orthology, IEA based on TONSL (Hsa)

Disease: spondyloepimetaphyseal dysplasia, Sponastrime type
A spondyloepimetaphyseal dysplasia that is characterized by spondylar and nasal changes, with striations of the metaphyses that has material basis in autosomal recessive inheritance.
Identifier: DOID:5684
Synonyms: skeletal dysplasia with extra-skeletal manifestations; Sponastrime dysplasia; Spondylar and nasal alterations-striated metaphyses syndrome; Spondylar and nasal alterations with striated metaphyses; TONSL-related condition
Parent terms: is a autosomal recessive disease; is a spondyloepimetaphyseal dysplasia
